Organism: Mus musculus
Source: Enrichr library MGI Mammalian Phenotype 2017
Set type: genes associated with a phenotype

Genes (12):
Bmp1, Bmper, Chuk, Dkk1, Fgfr3, Foxc2, Mnt, Msx2, Prkra, Psip1, Rps6ka3, Tgfb2

Set: MP:0004384 small interparietal bone
